Organism: Homo sapiens
Source: miEAA, miRTarBase mature

microRNAs (69):
- hsa-miR-8082
- hsa-miR-4721
- hsa-miR-4676-5p
- hsa-miR-376b-5p
- hsa-miR-1249-5p
- hsa-miR-4268
- hsa-miR-1269b
- hsa-miR-1287-3p
- hsa-miR-6509-3p
- hsa-miR-6780b-5p
- hsa-miR-6515-5p
- hsa-miR-1182
- hsa-miR-2392
- hsa-miR-4534
- hsa-miR-486-3p
- hsa-miR-376c-5p
- hsa-miR-8056
- hsa-miR-4787-3p
- hsa-miR-1251-5p
- hsa-miR-15a-5p
- hsa-miR-4436b-5p
- hsa-miR-193a-5p
- hsa-miR-181a-2-3p
- hsa-miR-1233-5p
- hsa-miR-4529-3p
- hsa-miR-3180-3p
- hsa-miR-3195
- hsa-miR-575
- hsa-miR-3196
- hsa-miR-3180
- hsa-miR-6797-5p
- hsa-miR-4752
- hsa-miR-5088-5p
- hsa-miR-4521
- hsa-miR-1273c
- hsa-miR-3683
- hsa-miR-5009-5p
- hsa-miR-320a-3p
- hsa-miR-6760-5p
- hsa-miR-6805-5p
- hsa-miR-3691-5p
- hsa-miR-4725-3p
- hsa-miR-5196-5p
- hsa-miR-3692-3p
- hsa-miR-8058
- hsa-miR-6505-3p
- hsa-miR-6778-5p
- hsa-miR-4736
- hsa-miR-4802-5p
- hsa-miR-6858-3p
- hsa-miR-6822-3p
- hsa-miR-6721-5p
- hsa-miR-6815-3p
- hsa-miR-3911
- hsa-miR-6731-5p
- hsa-miR-3665
- hsa-miR-3202
- hsa-miR-6783-5p
- hsa-miR-1269a
- hsa-miR-26b-5p
- hsa-miR-6816-5p
- hsa-miR-4271
- hsa-miR-7515
- hsa-miR-3936
- hsa-miR-4733-3p
- hsa-miR-8085
- hsa-miR-628-3p
- hsa-miR-4747-5p
- hsa-miR-4456

microRNA set: REPIN1
